Organism: Mus musculus
Source: miEAA, miRPathDB GO Molecular function mature

microRNAs (3):
mmu-miR-122-5p mmu-miR-133a-3p mmu-miR-133b-3p

microRNA set: cytokine binding
